Set: Progressive polyneuropathy with bilateral striatal necrosis ORPHA:217396
Species: Homo sapiens
Database: Enrichr library Orphanet Augmented 2021
Set type: genes associated with a disease
Resource: http://www.orphadata.org/

Genes (101):
C1orf174 PDSS1 NOL12 APEX2 WDR83 PPAN DPH2 POLA2 POP4 PPCDC RRP7A IMP4 POLR3K CCDC137 MCM5 LRR1 MIF4GD GEMIN7 RNASEH2A WDR4 METTL1 MTFR2 HAUS8 ALG3 HDDC3
UBIAD1 FASTKD4 EXOSC5 ORAI1 LYAR POLE3 FAAP24 PPIH NXT1 MTFP1 ADSL RHEBL1 NFKBID ASF1B EXOSC2 ARHGEF39 DDX39A MPV17L2 RPP38 PUS1 GINS3 EIF4A3 NUDT1 HAUS7 ISY1
GLA DAP3 OR7E38P POLR1H NUP85 NUP62 DTYMK POLR1C GNB1L APRT MRTO4 MRM3 RPUSD3 SLC25A19 TOR3A FSAF1 NSUN5 FLAD1 NOP16 FDXACB1 PNP IGFLR1 YDJC SUV39H1 DDX28
MRPS12 EXOSC1 SCNM1 SWSAP1 NOP2 KTI12 CLN6 IL27RA UQCC4 TIPIN MRM2 ISG20L2 MTHFD2 LBHD1 RRP1 TACC3 BCL2L12 MRPS7 NR2C2AP NIP7 RFC2 MICB ABT1 TOE1 EFTUD2
PRPF4
